Gene list: tp73
Species: Homo sapiens
Database: Harmonizome dataset GeneRIF Biological Term Annotations
Description: tumor protein p73. This gene encodes a member of the p53 family of transcription factors involved in cellular responses to stress and development. It maps to a region on chromosome 1p36 that is frequently deleted in neuroblastoma and other tumors, and thought to contain multiple tumor suppressor genes. The demonstration that this gene is monoallelically expressed (likely from the maternal allele), supports the notion that it is a candidate gene for neuroblastoma. Many transcript variants resulting from alternative splicing and/or use of alternate promoters have been found for this gene, but the biological validity and the full-length nature of some variants have not been determined. [provided by RefSeq, Feb 2011] (NCBI Entrez Gene Database, 7161)
Set type: biological term
Association: gene-biological term associations from literature-supported statements describing functions of genes
Measurement: association by literature curation

Genes (13):
- TP53 (tumor protein p53)
- BIRC5 (baculoviral IAP repeat containing 5)
- TP73 (tumor protein p73)
- ZAP70 (zeta chain of T cell receptor associated protein kinase 70)
- KLLN (killin, p53 regulated DNA replication inhibitor)
- TP63 (tumor protein p63)
- BRCA1 (BRCA1 DNA repair associated)
- GFOD3P (Gfo/Idh/MocA-like oxidoreductase domain containing 3, pseudogene)
- VAV1 (vav guanine nucleotide exchange factor 1)
- AR (androgen receptor)
- CDC25A (cell division cycle 25A)
- MMP9 (matrix metallopeptidase 9)
- CDKN2A (cyclin dependent kinase inhibitor 2A)
